Organism: Homo sapiens
Source: miEAA, miRTarBase mature

microRNAs (59):
- hsa-miR-4640-5p
- hsa-miR-4497
- hsa-miR-520c-3p
- hsa-miR-4438
- hsa-miR-4268
- hsa-miR-6736-3p
- hsa-miR-4751
- hsa-miR-1247-3p
- hsa-miR-3937
- hsa-miR-3622a-3p
- hsa-miR-877-3p
- hsa-miR-3943
- hsa-miR-4664-3p
- hsa-miR-140-3p
- hsa-miR-5004-5p
- hsa-miR-7151-3p
- hsa-miR-6787-3p
- hsa-miR-1224-3p
- hsa-miR-1227-5p
- hsa-miR-520a-3p
- hsa-miR-3622b-3p
- hsa-miR-193b-3p
- hsa-miR-512-3p
- hsa-miR-6840-5p
- hsa-miR-2276-3p
- hsa-miR-6799-5p
- hsa-miR-4786-3p
- hsa-miR-503-5p
- hsa-miR-619-5p
- hsa-miR-5089-5p
- hsa-miR-6890-3p
- hsa-miR-520e-3p
- hsa-miR-6783-3p
- hsa-miR-520b-3p
- hsa-miR-1343-3p
- hsa-miR-4731-5p
- hsa-miR-5587-3p
- hsa-miR-302d-3p
- hsa-miR-1236-3p
- hsa-miR-5589-5p
- hsa-miR-373-3p
- hsa-miR-1224-5p
- hsa-miR-6504-3p
- hsa-miR-302e
- hsa-miR-520d-3p
- hsa-miR-4755-3p
- hsa-miR-1180-3p
- hsa-miR-372-3p
- hsa-miR-4726-5p
- hsa-miR-544b
- hsa-miR-17-5p
- hsa-miR-302a-3p
- hsa-miR-6506-5p
- hsa-miR-6807-5p
- hsa-miR-302b-3p
- hsa-miR-7843-3p
- hsa-miR-6786-3p
- hsa-miR-302c-3p
- hsa-miR-6895-5p

microRNA set: FANCA
